ABalapaap
Caenorhabditis elegans, WormBase anatomy annotations

embryonic cell

Identifier: WBbt:0006217
Parent terms: is a embryonic cell

Genes expressed here (4):
- hcp-3 (Histone H3-like centromeric protein hcp-3): uncertain, WBPaper00005281
- hlh-2 (Helix-loop-helix protein hlh-2): WBPaper00002826
- elt-6 (Transcription factor elt-6): WBPaper00040986; WBPaper00004833
- egl-18 (Putative transcription factor egl-18): WBPaper00004833

Genes expressed here: WBPaper00040986 (25):
- C25D7.10 (TPT domain-containing protein)
- cdc-5L (Cell division cycle 5-like protein)
- ceh-21 (Homeobox protein ceh-21)
- ceh-41 (Homeobox domain-containing protein)
- ceh-43 (Homeobox domain-containing protein;Homeobox protein ceh-43)
- dhhc-10 (Palmitoyltransferase)
- die-1 (C2H2-type domain-containing protein)
- dpl-1 (Transcription factor dpl-1)
- dsl-1 (Delta-like protein dsl-1)
- egl-27 (Egg-laying defective protein 27;GATA-type domain-containing protein)
- elt-1 (GATA-type domain-containing protein;Transcription factor elt-1)
- eor-1 (C2H2-type domain-containing protein;Zinc finger protein)
- gadr-1 (pseudo)
- lin-26 (Transcription factor lin-26)
- lin-32 (Protein lin-32)
- moe-3 (CCCH-type zinc finger protein moe-3)
- myrf-2 (Myelin regulatory factor homolog 2, N-terminal)
- nfyb-1 (Nuclear transcription factor Y subunit nfyb-1)
- pbrm-1 (Bromo domain-containing protein;HMG box domain-containing protein)
- pgp-3 (Multidrug resistance protein pgp-3)
- R144.3 (C2H2-type domain-containing protein)
- ref-2 (Zinc finger transcription factor ref-2)
- saeg-2 (Suppressor of activated egl-4 protein 2)
- sma-9 (Transcription factor sma-9)
- sup-37 (C2H2-type domain-containing protein)
